Gene list: PMC8363470-mmc3.xlsx-FigS4-All MIS-C Vs KD CoV-2--T Cells AR
Species: Homo sapiens
Database: Enrichr library Rummagene transcription factors
Study: PMC8363470
Set type: gene sets mined from supplementary tables of open-access papers
Resource: https://rummagene.com/

Genes (81):
AREG ARPC1B ARPC5 CD53 CD69 DDX17 DDX3X DUSP1 EIF1 EIF5A EIF5AL1 ELF1 FCER1G FOS FUS GIMAP4 GZMA H3-3A H3-5 HBA1 HBA2 HBB HBD HEBP2 HSPA5
IFI44L IFITM1 IFITM2 IFITM3 IRF2BP2 ISG20 JUN JUND KLF6 KLRD1 LAIR1 LAIR2 LGALS1 LY6E MBP MT-ATP6 MT-CO2 MT-ND2 MT-ND4 MYADM MYL12A MYL12B MYOM2 NFKB2 NFKBIA
NINJ1 NR4A2 OAZ1 PIM3 PMAIP1 PNRC1 PPP1R15A PRF1 PSMB9 RELB RGCC RIPOR2 RNF213 RPL36A RPL36AL RPS21 RPS26 RPS26P11 RPS29 RPS4X S100A11 SBDS SPON2 STAT1 TNFAIP3
TUBA1A UBC UCP2 WHAMM XAF1 YPEL5
